nephritis
Xenopus laevis, Alliance of Genome Resources disease annotations

A kidney disease that is characterized by an inflammation of the kidneys.

Identifier: DOID:10952
Synonyms: nephritides
Parent terms: is a kidney disease; is a Inflammation
Child terms with annotated genes: lupus nephritis (41); interstitial nephritis (18); Alport syndrome (5); pyelitis (11); glomerulonephritis (146)
Evidence codes: IEA electronic annotation

Associated genes (11):
- ace.L (angiotensin I converting enzyme L homeolog): implicated via orthology, IEA based on ACE (Hsa)
- foxc2.L (forkhead box C2 L homeolog): implicated via orthology, IEA based on FOXC2 (Hsa)
- foxc2.S (forkhead box C2 S homeolog): implicated via orthology, IEA based on FOXC2 (Hsa)
- ifng.L (interferon gamma L homeolog): marker via orthology, IEA based on IFNG (Hsa)
- ifng.S (interferon gamma S homeolog): marker via orthology, IEA based on IFNG (Hsa)
- nos3.L (nitric oxide synthase 3 L homeolog): implicated via orthology, IEA based on NOS3 (Hsa)
- parp1.L (poly(ADP-ribose) polymerase 1 L homeolog): implicated via orthology, IEA based on PARP1 (Hsa)
- sirt6.L (sirtuin 6 L homeolog): marker via orthology, IEA based on SIRT6 (Hsa)
- sirt6.S (sirtuin 6 S homeolog): marker via orthology, IEA based on SIRT6 (Hsa)
- snrpd1.L (small nuclear ribonucleoprotein D1 polypeptide L homeolog): implicated via orthology, IEA based on SNRPD1 (Hsa)
- snrpd1.S (small nuclear ribonucleoprotein D1 polypeptide S homeolog): implicated via orthology, IEA based on SNRPD1 (Hsa)

Further genes annotated to more specific terms (157):
acsm3.L, actn4.L, actn4.S, add1.L, add1.S, add2.L, add2.S, agtr1.L, agtr1.S, agtr2.L, ambp.L, anxa5.L, anxa5.S, apoa1.L, apoa1.S, c3.L, c3.S, calcb.L, calcb.S, ccl20.L, ccl20.S, cd2ap.L, cd2ap.S, cd40lg.L, cd40lg.S,
cfb.L, cfb.S, cfh.L, cfh.S, chga.L, chga.S, cndp1.L, cndp1.S, col1a1.L, col1a1.S, col4a5.L, col4a5.S, crb2.L, crb2.S, crp.2.L, crp.2.S, crp.4.L, crp.L, csf1.S, ctla4.L, ctla4.S, cxcl8a.L, cxcl8a.S, dgke.L, dgke.S,
egf.L, ep300.L, ep300.S, f2.L, f2.S, fabp1.L, fabp1.S, fan1.L, fn1.L, fn1.S, gdnf.L, gdnf.S, havcr1.L, hbegf.L, hbegf.S, hspb1.L, hspb1.S, igf1r.L, igf1r.S, il18.L, il18.S, il1b.L, il1b.S, inf2.L, inf2.S,
itgb1.L, itgb1.S, itgb3.L, klkb1.L, mbl2.L, mmp3.L, mpo.L, mpo.S, mthfr.L, mthfr.S, mtr.L, myh9.L, myh9.S, myo1e.2.L, myo1e.L, myo1e.S, ngf.L, ngf.S, nphs2.L, nphs2.S, nppa.L, nppa.S, nr3c1.L, nr3c1.S, otub1.L,
otub1.S, pax2.L, pax2.S, pdcd1.L, pdcd1.S, pde5a.L, pde5a.S, pla2g7.L, plce1.L, plce1.S, ppp3ca.L, ppp3ca.S, ppp3cb.L, ppp3cb.S, ptgs1.S, ptk2b.L, ptk2b.S, rap1gap.L, rap1gap.S, rbp4.L, rbp4.S, sell.L, sell.S, serpine1.L, serpine1.S,
shh.L, shh.S, snrpe.L, snrpe.S, sox18.L, sox18.S, spry2.L, spry2.S, stat4.L, stat6.L, stat6.S, tf.L, tf.S, tlr1.L, tlr9.L, tmem63c.L, tnf.L, tnf.S, tnfrsf11b.L, tnfrsf11b.S, tnfrsf1a.L, tnfrsf1a.S, tpo.S, trim8.L, trim8.S,
trpc6.L, trpc6.S, vcam1.L, vcam1.S, vegfa.L, vegfa.S, vwf.L
